GO term: presynapse assembly
Species: Macaca mulatta
Database: Gene Ontology annotations
Description: The aggregation, arrangement and bonding together of a set of components to form a presynapse.
Identifier: GO:0099054
Synonyms: presynapse biogenesis; presynaptic terminal assembly
Parent terms: is a cellular component assembly; is a presynapse organization; part of synapse assembly
Child terms with annotated genes: presynaptic membrane assembly (5); presynaptic active zone assembly (3)
Aspect: biological process
Evidence codes: IEA electronic annotation

Genes annotated directly: involved in, IEA (9):
CADM1 NLGN4Y NLGN3 PTPRD NLGN4X NLGN1 CNTN5 NLGN2 DVL1

Further genes annotated to more specific terms (4):
LRP4, PCLO, BSN, PCDH17
